immunodeficiency 78 with autoimmunity and developmental delay
Homo sapiens, GenCC gene-disease validity submissions

Identifier: MONDO:0030971

Genes (1):
- TPP2 (tripeptidyl peptidase 2): moderate (autosomal recessive, Ambry Genetics); strong (autosomal recessive, Labcorp Genetics (formerly Invitae)) PMID:18362329 PMID:19638626; strong (autosomal recessive, PanelApp Australia) PMID:18362329 PMID:25414442; definitive (autosomal recessive, G2P) PMID:25414442 PMID:25525876; 1 more
